GO term: nuclear pore outer ring
Species: Schizosaccharomyces pombe
Database: Gene Ontology annotations
Description: A subcomplex of the nuclear pore complex (NPC) that forms the outer rings of the core scaffold, a lattice-like structure that gives the NPC its shape and strength. In S. cerevisiae, the two outer rings each contain multiple copies of the following proteins: Nup133p, Nup120p, Nup145Cp, Nup85p, Nup84p, Seh1p, and Sec13p. In vertebrates, the two outer rings each contain multiple copies of the following proteins: Nup133, Nup160, Nup96, Nup75, Nup107, Seh1, Sec13, Nup43, Nup37, and ALADIN. Components are arranged in 8-fold symmetrical 'spokes' around the central transport channel. A single 'spoke', can be isolated and is sometimes referred to as the Nup84 complex (S. cerevisiae) or the Nup107-160 complex (vertebrates).
Identifier: GO:0031080
Synonyms: Nup107-120 complex; Nup107-160 complex; Nup84 complex
Parent terms: is a nuclear protein-containing complex; part of nuclear pore
Aspect: cellular component
Evidence codes: EXP inferred from experiment; IBA biological aspect of ancestor; IDA direct assay; IEA electronic annotation

Genes annotated directly (9):
- nup120 (nucleoporin, WD repeat Nup120): part of, IDA PMID:15226438; EXP PMID:23019579
- nup131 (nucleoporin, WD repeat Nup131): part of, IDA PMID:15226438; IBA
- nup37 (nucleoporin): part of, EXP PMID:23019579; IEA; IBA
- nup107 (nucleoporin Nup107): part of, IDA PMID:15226438; IBA
- nup132 (nucleoporin, WD repeat Nup132): part of, IDA PMID:15226438; IBA
- sec13 (GATOR2-SEACAT complex/COPII-coated vesicle component/nuclear pore outer ring WD repeat protein Sec13): part of, IBA
- seh1 (GATOR2-SEACAT complex WD repeat subunit Seh1): part of, IDA PMID:15226438; IBA
- nup85 (nucleoporin Nup85): part of, IDA PMID:15226438; IBA
- nup189 (nucleoporin Nup98 and Nup96): part of, IDA PMID:15226438
